Organism: Drosophila melanogaster
Source: Gene Ontology annotations
Aspect: molecular function
Evidence codes: IBA biological aspect of ancestor; IPI physical interaction

Genes annotated directly (3):
- comm (commissureless): enables, IPI with robo1 PMID:12050141
- Toll-6 (Toll-6): enables, IBA
- sli (slit): enables, IPI with robo1 PMID:17062560; IPI with robo1 PMID:18359766; IBA

GO term: Roundabout binding
Binding to Roundabout (ROBO) receptor, a transmembrane receptor.
Identifier: GO:0048495
Parent terms: is a signaling receptor binding
